Organism: Danio rerio
Source: FishEnrichr library GO Biological Process GeneRIF Predicted zscore
Set type: genes predicted for the term from their co-expression with genes already linked to it

Genes (80):
- bmp2a (bone morphogenetic protein 2a)
- boc (BOC cell adhesion associated, oncogene regulated)
- cav1 (caveolin 1)
- cd2ap (CD2 associated protein)
- cebpa (CCAAT enhancer binding protein alpha)
- cfl1l (cofilin 1 (non-muscle), like)
- col10a1a (collagen, type X, alpha 1a)
- col12a1a (collagen, type XII, alpha 1a)
- col1a1a (collagen, type I, alpha 1a)
- col1a1b (collagen, type I, alpha 1b)
- creb3l2 (cAMP responsive element binding protein 3 like 2)
- ctsk (cathepsin K)
- cybb (cytochrome b-245 beta chain)
- dlx3b (distal-less homeobox 3b)
- dusp6 (dual specificity phosphatase 6)
- enpp1 (ectonucleotide pyrophosphatase/phosphodiesterase 1)
- enpp2 (ectonucleotide pyrophosphatase/phosphodiesterase 2)
- entpd1 (ectonucleoside triphosphate diphosphohydrolase 1)
- fam53b (family with sequence similarity 53 member B)
- foxc1a (forkhead box C1a)
- foxc1b (forkhead box C1b)
- foxo4 (forkhead box O4)
- fzd2 (frizzled class receptor 2)
- gata5 (GATA binding protein 5)
- grna (granulin a)
- havcr1 (hepatitis A virus cellular receptor 1)
- hlx1 (H2.0 like homeo box 1)
- id3 (inhibitor of DNA binding 3)
- ifi30a (IFI30 lysosomal thiol reductase a)
- ifitm5 (interferon induced transmembrane protein 5)
- inpp5d (inositol polyphosphate-5-phosphatase D)
- inppl1a (inositol polyphosphate phosphatase like 1a)
- irf7 (interferon regulatory factor 7)
- itgb1a (integrin subunit beta 1a)
- jam3b (junctional adhesion molecule 3b)
- jupa (junction plakoglobin a)
- klf6a (KLF transcription factor 6a)
- krt8 (keratin 8)
- lmo2 (LIM domain only 2 (rhombotin-like 1))
- lrrk2 (leucine-rich repeat kinase 2)
- lum (lumican)
- lyn (LYN proto-oncogene, Src family tyrosine kinase)
- mafba (MAF bZIP transcription factor Ba)
- mcamb (melanoma cell adhesion molecule b)
- mmp14a (matrix metallopeptidase 14a (membrane-inserted))
- mmp14b (matrix metallopeptidase 14b (membrane-inserted))
- mmp2 (matrix metallopeptidase 2)
- mpeg1.1 (macrophage expressed 1, tandem duplicate 1)
- msna (moesin a)
- myb (MYB proto-oncogene, transcription factor)
- naca (nascent polypeptide associated complex subunit alpha)
- net1 (neuroepithelial cell transforming 1)
- nme2b.1 (NME/NM23 nucleoside diphosphate kinase 2b, tandem duplicate 1)
- osr1 (odd-skipped related transcription factor 1)
- p4ha2 (procollagen-proline, 2-oxoglutarate 4-dioxygenase (proline 4-hydroxylase), alpha polypeptide 2)
- pak2a (p21 protein (Cdc42/Rac)-activated kinase 2a)
- plod1a (procollagen-lysine, 2-oxoglutarate 5-dioxygenase 1a)
- ponzr1 (plac8 onzin related protein 1)
- prp
- ptbp1a (polypyrimidine tract binding protein 1a)
- ptpn6 (protein tyrosine phosphatase non-receptor type 6)
- rac2 (Rac family small GTPase 2)
- rgs2 (regulator of G protein signaling 2)
- rpl22 (ribosomal protein L22)
- rpl22l1 (ribosomal protein L22-like 1)
- rpl3 (ribosomal protein L3)
- rpl5a (ribosomal protein L5a)
- snx5 (sorting nexin 5)
- sting1 (stimulator of interferon response cGAMP interactor 1)
- tlr3 (toll-like receptor 3)
- tlr5b (toll-like receptor 5b)
- tnfb (tumor necrosis factor b (TNF superfamily, member 2))
- tnfrsf1a (tumor necrosis factor receptor superfamily, member 1a)
- trpv1 (transient receptor potential cation channel, subfamily V, member 1)
- vclb (vinculin b)
- vdac2 (voltage-dependent anion channel 2)
- vgll4b (vestigial-like family member 4b)
- wasb (WASP actin nucleation promoting factor b)
- wnt5b (wingless-type MMTV integration site family, member 5b)
- ybx1 (Y box binding protein 1)

Gene set: myeloid cell differentiation (GO:0030099)
